# carbohydrate binding

Organism: Xenopus laevis
Source: Gene Ontology annotations
Aspect: molecular function
Evidence codes: IDA direct assay; IEA electronic annotation; ISS sequence or structural similarity

Binding to a carbohydrate, which includes monosaccharides, oligosaccharides and polysaccharides as well as substances derived from monosaccharides by reduction of the carbonyl group (alditols), by oxidation of one or more hydroxy groups to afford the corresponding aldehydes, ketones, or carboxylic acids, or by replacement of one or more hydroxy group(s) by a hydrogen atom. Cyclitols are generally not regarded as carbohydrates.

Genes annotated directly (2):
- mlec.L (malectin L homeolog): enables, IEA; ISS
- mlec.S (malectin S homeolog): enables, IDA PMID:18524852; IDA PMID:23701871; IEA

Genes annotated directly: enables, IEA (58):
- adgrl1.L (adhesion G protein-coupled receptor L1 L homeolog)
- adgrl2.L (adhesion G protein-coupled receptor L2 L homeolog)
- adgrl2.S (adhesion G protein-coupled receptor L2 S homeolog)
- cemip.L (cell migration inducing hyaluronidase 1 L homeolog)
- cemip.S (cell migration inducing hyaluronidase 1 S homeolog)
- cemip2.L (cell migration inducing hyaluronidase 2 L homeolog)
- cemip2.S (cell migration inducing hyaluronidase 2 S homeolog)
- epm2a.L (epilepsy, progressive myoclonus type 2A, Lafora disease (laforin) L homeolog)
- erlec1.L (endoplasmic reticulum lectin 1 L homeolog)
- erlec1.S (endoplasmic reticulum lectin 1 S homeolog)
- eva1a.L (eva-1 homolog A L homeolog)
- eva1c.S (eva-1 homolog C S homeolog)
- fam3a.L (FAM3 metabolism regulating signaling molecule A L homeolog)
- fam3a.S (FAM3 metabolism regulating signaling molecule A S homeolog)
- fam3b.L (FAM3 metabolism regulating signaling molecule B L homeolog)
- fam3b.S (FAM3 metabolism regulating signaling molecule B S homeolog)
- fam3c.L (FAM3 metabolism regulating signaling molecule C L homeolog)
- fam3c.S (FAM3 metabolism regulating signaling molecule C S homeolog)
- fam3d.S (FAM3 metabolism regulating signaling molecule D gene 1 S homeolog)
- galm.L (galactose mutarotase (aldose 1-epimerase) L homeolog)
- ganab.L (glucosidase II alpha subunit L homeolog)
- ganab.S (glucosidase II alpha subunit S homeolog)
- ganc.L (glucosidase alpha, neutral C L homeolog)
- gpcpd1.L (glycerophosphocholine phosphodiesterase 1 L homeolog)
- gpcpd1.S (glycerophosphocholine phosphodiesterase 1 S homeolog)
- lgals1.2.L (lectin, galactoside-binding, soluble, 1, gene 2 L homeolog)
- lgals1.3.L (lectin, galactoside-binding, soluble, 1, gene 3 L homeolog)
- lgals1.3.S (lectin, galactoside-binding, soluble, 1, gene 3 S homeolog)
- lgals1.L (lectin, galactoside-binding, soluble, 1, gene 1 L homeolog)
- lgals1.S (lectin, galactoside-binding, soluble, 1, gene 1 S homeolog)
- lgals12.L (galectin 12 L homeolog)
- lgals2.L (lectin, galactoside binding soluble 2 L homeolog)
- lgals3.L (lectin, galactoside-binding, soluble, 3 L homeolog)
- lgals4.2.L (lectin, galactoside-binding, soluble, 4, gene 2, L homeolog)
- lgals4.2.S (lectin, galactoside-binding, soluble, 4, gene 2, S homeolog)
- lgals4.L (lectin, galactoside-binding, soluble, 4, gene 1 L homeolog)
- lgals4.S (lectin, galactoside-binding, soluble, 4, gene 1 S homeolog)
- lgals8.S (lectin, galactoside binding soluble 8 S homeolog)
- lgals9.L (galectin 9 L homeolog)
- lgals9b.L (galectin 9B L homeolog)
- lgals9c.L (lectin, galactoside-binding, soluble, 9C L homeolog)
- lgals9c.S (lectin, galactoside-binding, soluble, 9C S homeolog)
- lgalsl.L (lectin, galactoside-binding-like L homeolog)
- lgalsl.S (lectin, galactoside-binding-like S homeolog)
- man2a1.L (mannosidase, alpha, class 2A, member 1 L homeolog)
- man2a2.L (mannosidase, alpha, class 2A, member 2 L homeolog)
- man2a2.S (mannosidase, alpha, class 2A, member 2 S homeolog)
- man2b1.L (mannosidase, alpha, class 2B, member 1 L homeolog)
- man2b2.L (mannosidase, alpha, class 2B, member 2 L homeolog)
- man2c1.L (mannosidase, alpha, class 2C, member 1 L homeolog)
- nomo3.L (NODAL modulator 3 L homeolog)
- os9.L (osteosarcoma amplified 9, endoplasmic reticulum lectin L homeolog)
- os9.S (osteosarcoma amplified 9, endoplasmic reticulum lectin S homeolog)
- pkd1l2.L (polycystin 1 like 2 (gene/pseudogene) L homeolog)
- pomgnt1.L (protein O-linked mannose N-acetylglucosaminyltransferase 1 (beta 1,2-) L homeolog)
- pomgnt1.S (protein O-linked mannose N-acetylglucosaminyltransferase 1 (beta 1,2-) S homeolog)
- si.L (sucrase-isomaltase L homeolog)
- XB5960368.L (provisional ortholog of eva-1 homolog C L homeolog)

Further genes annotated to more specific terms (42):
colec11.L, egln1.S, egln2.L, egln3.L, egln3.S, endou.L, enpp1.L, enpp2.L, enpp2.S, fucol-e.2.S, fucolectin-e.S, gck.L, hk1.L, hk3.L, hk3.S, hkdc1.L, hkdc1.S, igf2r.L, loxl2.L, ogfod1.L, ogfod2.L, ogfod3.L, p3h1.L, p3h2.L, p3h2.S,
p3h3.S, p4ha1.L, p4ha1.S, p4ha2.L, p4ha2.S, p4htm.L, p4htm.S, plod1.L, plod1.S, plod2.L, plod2.S, plod3.L, ptx.S, vtn.L, XB5774338.L, XB5899881.L, XB5953580.L

Identifier: GO:0030246
Synonyms: sugar binding
Parent terms: is a binding
Child terms with annotated genes: polysaccharide binding (8); monosaccharide binding (36); oligosaccharide binding (2); calcium-dependent carbohydrate binding (1)
